Organism: Drosophila melanogaster
Source: FlyBase phenotype annotations (phenotypic class, or the anatomical structure affected)

Genes whose perturbation gives this phenotype (2):
- en (engrailed): en<spt>
- dac (dachshund): dac<3> PMID:11290302

Phenotype: spermathecal duct
Duct connecting the capsule of the spermatheca to the uterus (McQueen et al., 2022). It opens into the uterine posterodorsal pouch, just posterior to the opening of the oviduct and close to the openings of the female accessory gland ducts (McQueen et al., 2022).
Identifier: FBbt:00004923
Synonyms: spermathecal stalk; spermathecum stalk
Parent terms: is a epithelial tube; is a female-specific anatomical entity; part of spermatheca
